Phenotype: nose morphology variant
Species: Caenorhabditis elegans
Database: WormBase phenotype annotations
Description: Animals exhibit variations in the form, structure or composition of any portion of the extreme anterior part of their body compared to control.
Identifier: WBPhenotype:0000321
Parent terms: is a head morphology variant
Child terms with annotated genes: nose rounded (5); nose twisted (7)

Genes whose perturbation gives this phenotype (1):
- lin-32 (Protein lin-32): (allele) WBPaper00065002

Further genes annotated to more specific terms (12):
dpy-20, ehn-2, glp-1, lag-1, lag-2, lat-1, mor-1, mor-2, sel-8, sma-1, sma-8, vab-10
